Organism: Rattus norvegicus
Source: Gene Ontology annotations
Aspect: biological process
Evidence codes: IEP expression pattern

Genes annotated directly (1):
- Il21 (interleukin 21): involved in, IEP PMID:18997868

Further genes annotated to more specific terms (3):
- Epg5 (ectopic P-granules 5 autophagy tethering factor)
- Ifnb1 (interferon beta 1)
- Riok3 (RIO kinase 3)

GO term: response to dsDNA
Any process that results in a change in state or activity of a cell or an organism (in terms of movement, secretion, enzyme production, gene expression, etc.) as a result of a double-stranded DNA stimulus.
Identifier: GO:1990784
Synonyms: response to double-stranded DNA
Parent terms: is a response to nitrogen compound
Child terms with annotated genes: cellular response to dsDNA (3)
